# glycerol channel activity

Organism: Gallus gallus
Source: Gene Ontology annotations
Aspect: molecular function
Evidence codes: IBA biological aspect of ancestor; IEA electronic annotation

Enables the energy-independent facilitated diffusion of glycerol through a transmembrane aqueous pore or channel.

Genes annotated directly (4):
- AQP10 (aquaporin 10): enables, IBA; IEA
- AQP11 (aquaporin 11): enables, IEA
- AQP7 (aquaporin 7): enables, IBA
- AQP3 (aquaporin 3): enables, IBA; IEA

Identifier: GO:0015254
Parent terms: is a glycerol transmembrane transporter activity; is a channel activity
